Organism: Bos taurus
Source: Gene Ontology annotations
Aspect: cellular component
Further genes annotated only to more specific terms: 347
Evidence codes: IBA biological aspect of ancestor; IEA electronic annotation; ISS sequence or structural similarity

Genes annotated directly (4):
- FXR1 (FMR1 autosomal homolog 1): is active in, IEA | located in, ISS; IEA
- DAG1 (dystroglycan 1): is active in, IBA; IEA
- RGS7BP (regulator of G protein signaling 7 binding protein): is active in, IBA; IEA
- ADGRB3 (adhesion G protein-coupled receptor B3): is active in, IBA | located in, IEA

Genes annotated directly: located in, IEA (41):
TANC1, FRMPD4, DLG4, GRIN2A, SCRIB, ITGAE, TANC2, C1QB, SMCR8, MKLN1, SLC17A7, P2RX6, WNT5A, ATP2B2, NYX, EPHB2, IGF1, CALB1, LRRC7, TRIO, NPFF, GPHN, PRKACA, NPAS4, P2RX7,
P2RX3, AP2M1, CUL3, LRRK2, DRP2, RASGRF2, SLC1A1, CYP46A1, P2RX4, PRKCG, METTL5, ARHGEF7, TBC1D24, P2RX2, AP3M1, AP2B1

Genes annotated directly: is active in, IEA (50):
- AGAP2 (ArfGAP with GTPase domain, ankyrin repeat and PH domain 2)
- AGO2 (argonaute RISC catalytic component 2)
- ARHGEF15 (Rho guanine nucleotide exchange factor 15)
- ARPC2 (actin related protein 2/3 complex subunit 2)
- CARMIL3 (capping protein regulator and myosin 1 linker 3)
- CASKIN1 (CASK interacting protein 1)
- CPSF2 (cleavage and polyadenylation specific factor 2)
- CPT1C (carnitine palmitoyltransferase 1C)
- CRMP1 (collapsin response mediator protein 1)
- CYFIP1 (cytoplasmic FMR1 interacting protein 1)
- DACT1 (dishevelled binding antagonist of beta catenin 1)
- DGKQ (diacylglycerol kinase theta)
- DIXDC1 (DIX domain containing 1)
- DOCK10 (dedicator of cytokinesis 10)
- DYNLL2 (dynein light chain LC8-type 2)
- ELAVL1 (ELAV like RNA binding protein 1)
- FGF22 (fibroblast growth factor 22)
- FGF7 (fibroblast growth factor 7)
- FRRS1L (ferric chelate reductase 1 like)
- GNA13 (G protein subunit alpha 13)
- HTR4 (5-hydroxytryptamine receptor 4)
- ICAM5 (intercellular adhesion molecule 5)
- INA (internexin neuronal intermediate filament protein alpha)
- KCTD8 (potassium channel tetramerization domain containing 8)
- KIF3B (kinesin family member 3B)
- KIFAP3 (kinesin associated protein 3)
- LIMK1 (LIM domain kinase 1)
- LRFN2 (leucine rich repeat and fibronectin type III domain containing 2)
- MAP1B (microtubule associated protein 1B)
- MARK1 (microtubule affinity regulating kinase 1)
- NCKAP1 (NCK associated protein 1)
- PDXP (pyridoxal phosphatase)
- PFN2 (profilin 2)
- PRAF2 (PRA1 domain family member 2)
- PRKAR1B (protein kinase cAMP-dependent type I regulatory subunit beta)
- PRKAR2B (protein kinase cAMP-dependent type II regulatory subunit beta)
- RAC1 (Rac family small GTPase 1)
- RHOA (ras homolog family member A)
- RPLP0 (ribosomal protein lateral stalk subunit P0)
- RTN4 (reticulon 4)
- SIGMAR1 (sigma non-opioid intracellular receptor 1)
- SRGAP3 (SLIT-ROBO Rho GTPase activating protein 3)
- STX3 (syntaxin 3)
- SWAP70 (switching B cell complex subunit SWAP70)
- TFRC (transferrin receptor)
- THY1 (Thy-1 cell surface antigen)
- UBE3B (ubiquitin protein ligase E3B)
- VPS52 (VPS52 subunit of GARP complex)
- WASF3 (WASP family member 3)
- ZDHHC5 (zinc finger DHHC-type palmitoyltransferase 5)

Genes annotated directly: is active in, IBA (12):
- STRN (striatin)
- GABRA6 (gamma-aminobutyric acid type A receptor subunit alpha6)
- GABRA4 (gamma-aminobutyric acid type A receptor subunit alpha4)
- STRN3 (striatin 3)
- GABRA2 (gamma-aminobutyric acid type A receptor subunit alpha2)
- PALM (paralemmin)
- GABRG2 (gamma-aminobutyric acid type A receptor subunit gamma2)
- GABRA5 (gamma-aminobutyric acid type A receptor subunit alpha5)
- GABRA1 (gamma-aminobutyric acid type A receptor subunit alpha1)
- GABRG1 (gamma-aminobutyric acid type A receptor subunit gamma1)
- GIT1 (GIT ArfGAP 1)
- GABRA3 (gamma-aminobutyric acid type A receptor subunit alpha3)

Genes annotated directly: located in, ISS; IEA (6):
GRK2, GRK3, NCDN, RAB3A, SLC4A10, SLC6A17

GO term: postsynapse
The part of a synapse that is part of the post-synaptic cell.
Identifier: GO:0098794
Parent terms: is a cellular anatomical structure; part of synapse
Child terms with annotated genes: dendritic spine (79); postsynaptic membrane (217); postsynaptic endosome (6); postsynapse of neuromuscular junction (1); postsynaptic cytosol (11); postsynaptic cytoskeleton (8); postsynaptic specialization (222); postsynaptic Golgi apparatus (2)
